Organism: Homo sapiens
Source: Orphanet rare diseases and associated genes

Associated genes (1):
- FLNA (filamin A): disease-causing germline mutation(s), PMID:17190868

Disease: FLNA-related X-linked myxomatous valvular dysplasia
A rare genetic cardiac malformation characterized by progressive myxomatous degeneration predominantly of the mitral valve (but not uncommonly with multivalvular involvement), presenting as valve thickening and dysfunction with variable stenosis, prolapse, and/or regurgitation, and potentially resulting in lethal heart failure. Hyperextensible skin and joint hypermobility have been reported in some patients. Hemizygous males display a more severe phenotype than heterozygous females.
Identifier: ORPHA:555877
Parent terms: is a Atrioventricular valve anomaly; is a Genetic cardiac malformation
